Organism: Danio rerio
Source: Gene Ontology annotations
Aspect: biological process
Evidence codes: IBA biological aspect of ancestor; IEA electronic annotation; IMP mutant phenotype

Genes annotated directly (3):
- nptx2b (neuronal pentraxin IIb): acts upstream of or within, IMP PMID:20920793
- nsmfa (NMDA receptor synaptonuclear signaling and neuronal migration factor a): involved in, IEA
- nsmfb (NMDA receptor synaptonuclear signaling and neuronal migration factor b): involved in, IEA

Genes annotated directly: involved in, IBA (6):
- si:dkey-175g6.2 (si:dkey-175g6.2)
- camk2d2 (calcium/calmodulin dependent protein kinase II delta 2)
- camk2g1 (calcium/calmodulin dependent protein kinase II gamma 1)
- camk2b1 (calcium/calmodulin dependent protein kinase II beta 1)
- camk2d1 (calcium/calmodulin dependent protein kinase II delta 1)
- camk2b2 (calcium/calmodulin dependent protein kinase II beta 2)

Further genes annotated to more specific terms (5):
neurl1ab, shisa9b, shisa9a, fxr1, neurl1aa

GO term: regulation of neuronal synaptic plasticity
A process that modulates neuronal synaptic plasticity, the ability of neuronal synapses to change as circumstances require. They may alter function, such as increasing or decreasing their sensitivity, or they may increase or decrease in actual numbers.
Identifier: GO:0048168
Parent terms: is a regulation of synaptic plasticity
Child terms with annotated genes: regulation of long-term neuronal synaptic plasticity (3); regulation of short-term neuronal synaptic plasticity (2)
